ZNF507 (zinc finger protein 507)
Homo sapiens, ChEA3, Enrichr query co-occurrence library

Content: the 300 genes that most often appear with the factor in gene lists submitted for enrichment analysis

Co-occurring genes (298):
NCOA3, LCOR, CHD9, INSL6, QSER1, CHD6, POLR1B, TNRC6B, EGR1, LRIG1, ADNP, TRAF3, RFX7, NUFIP2, RORA, SLC38A1, ATRX, KMT2C, INO80D, ZNF644, PDPK1, KLF12, PIGU, ARID5B, AURKB,
MED13, HOOK1, ZNF292, SRCAP, CHD1, CEP350, NFAT5, AFF4, PHIP, XRN1, PIK3R1, SERPINB8, NIPBL, WDFY3, SMG1, PHC3, PHF3, ZBTB41, ARHGAP5, BRWD1, ARHGEF12, ZNF148, TAOK1, TBL1XR1, ZBTB10,
PKN1, TRIM33, MED13L, TNPO1, ERBIN, KMT2A, ZMYM2, HHAT, PDE4D, RICTOR, LPP, EPRS1, NR3C2, SP4, CCNT2, OTUD4, BCL11A, JMY, HNRNPU, POLR1G, MDM2, ATM, AKAP11, STAG2, TCF7L2,
ARID1B, MBNL1, HOOK3, CREBRF, DDR2, ZZZ3, SMAD4, SMARCAD1, MELTF, MKLN1, EEA1, ARID2, ZMYND8, BHLHE40, SP3, IRS2, DNMT3A, PUM2, MIB1, ZNF608, TCF12, ROCK2, DICER1, EP300, BAZ2B,
TET2, ASH1L, AGO2, NHLRC2, SLC7A11, SLC4A7, MKI67, DLEC1, BPTF, KIF21A, BBX, ABLIM1, MGAM, ZFHX3, RANBP2, KIF5B, NFIB, IGF1R, RSF1, JMJD1C, NSD1, KLHL24, FEM1C, CREBBP, PTPN18,
IL6ST, SYNE2, NRP1, VPS13C, DHX36, GNPDA1, ARID4B, PRP4K, MTX3, UBR5, MYH10, MIER3, QKI, TASOR2, IREB2, ICE1, UBN2, XPO4, SMCHD1, SLC39A10, PTBP2, ARID1A, CHEK2, KDM3A, RBBP6,
INTS6, ZBTB44, NF1, NUP153, ENAH, NFIA, PDS5B, HOOK2, MBD1, LATS1, SACS, LIFR, IKZF2, UHMK1, CLOCK, CHD2, SPAG9, ATAD2B, NRIP1, SMC3, CDK6, FOXP1, DPY19L3, ZBTB38, SPAST,
EFNA2, WNK1, SUZ12, SPTBN1, CTDSP2, PGAP1, INSL3, LRP6, AKAP12, FAM169A, ZEB1, AHCTF1, TMPO, SEL1L, CD2AP, ABCB1, KMT5B, FHIP2A, DYRK1A, TNKS, PPP1R12A, MRTFB, SOS1, AKAP9, BCLAF1,
HELZ, ZKSCAN8, CDC42BPA, STRBP, PDS5A, SIRT1, TRPS1, SENP7, MAP3K2, ZNF827, NR3C1, AKT3, PRDM2, RPS6KA3, FRS2, CPEB4, LARP4, DMXL1, TLK1, PXDN, ALMS1, TNRC6A, PSD3, HIVEP2, PBRM1,
SLC38A2, APC, DST, ANKRD50, MTF2, KMT2E, KAT6B, TRIO, HLTF, ATP11B, GFPT1, INSR, MSI2, BIRC6, U2SURP, MYO9A, ZNF91, FOXN2, USP37, POU2F1, CAND1, PAPOLA, FNDC3A, PRKDC, ACAP2,
ZNF451, NCOA2, CHML, USP24, SETD5, UTRN, ANKRD12, PTP4A3, GDNF, NPAT, OSBPL8, TBC1D15, MYLIP, NEDD4L, PIKFYVE, NCKAP1, RAPGEF2, SMC2, UBXN7, MAP1B, RALGPS2, CASP8AP2, NAA25, FZD9, AHR,
SMAD5, MYC, TASOR, ETS1, XPO1, RO60, TRPM7, RNF38, ZMYM4, KAT6A, CUL5, KIDINS220, FAM135A, ZNF462, ETNK1, GRAMD2B, ROCK1, YOD1, PKN2, RAD50, MBTD1, TXLNG, ZNF518A
